Organism: Homo sapiens
Source: HumanCyc, ConsensusPathDB

Genes (4):
GOT2, ALDH4A1, HOGA1, PRODH2

Pathway: 4-hydroxyproline degradation
